Organism: Homo sapiens
Source: Harmonizome dataset TargetScan Predicted Nonconserved microRNA Targets
Set type: microRNA
Association: target gene-microRNA associations predicted using nonconserved miRNA seed sequences
Measurement: association by computational motif search

Genes (1411):
ALPP, SFTA3, FERRY3, EPB41L5, EXD2, SPDL1, GOLGA6L6, FLRT3, GTF2H5, ZNF493, OSGEPL1, IFNB1, C12orf56, PSMG2, ZNF595, SLCO1A2, ZCCHC14, CCDC179, CYSLTR1, DLL1, TRAPPC11, ZBP1, CLIC2, ACOX2, BDH2,
CHMP2B, CCDC59, FBXO30, ABHD17A, TAF1, TMEM59, SLC27A6, TNRC6A, SP100, SLC7A2, CEP78, IGSF11, DUT, PIK3R4, LRRC39, SDHB, DDX59, ZNF407, EEF1AKMT2, KRTAP4-2, SECISBP2, LYPLA1, DCHS2, MRC1, FOXJ1,
JKAMP, METTL25, ETNK1, ELK4, USP53, RGL4, NDUFA8, KCNMB2, FOLH1B, ADAM33, PRMT3, PPARA, SLC66A1LP, LRRC8D, RBM17, PLEKHG4B, PLEKHG6, COL4A5, MCF2L, GPALPP1, SPDYE3, NDUFS1, ATP13A3, LIPG, LIPI,
GNAI1, PTPRB, IRF9, GAS2, GOLGA6L1, DEPDC7, IL2, APOBEC4, COG3, ZNF254, C6orf118, CLDN23, FMC1, RNF103, DNAL1, C15orf40, ZNF681, CD70, MCUR1, L3MBTL4, DOK3, DOK1, IK, TCERG1L, CAPN2,
IFNA17, IFNA16, TGIF2, NIN, FOXN2, SLC17A1, ADAM18, XRCC4, LYSET, RAPGEF6, EFCAB11, MNDA, PPP6C, COX7A2L, CTSL, UBA5, SI, RASL11A, COL9A1, ABCB1, INF2, THAP1, ENTPD4, ZFP14, ATAD2,
ITM2A, FJX1, APAF1, UBE3A, PABPC4L, CASP12, BTNL3, TRAPPC10, RBFA, FBXO34, ALAS1, CLK1, LOC100130451, MTRFR, TBCA, LRRFIP1, SEC11A, CIMAP3, NRBP2, LST1, MED23, TARDBP, CAMK2N1, SH3YL1, NLRP1,
POGLUT3, RRM2B, ZNF568, FOLH1, FAM9A, INTS7, UTP6, HYPK, NUDT12, PLK4, KIAA0930, ZNF614, GMFG, ADAMTSL5, RBM7, EML5, OSBPL8, DCAF4L1, JRKL, HOMER1, C3orf52, HAVCR2, AGTR2, IFNA8, HNF4G,
DZANK1, SLC22A16, ZDHHC13, LSM14B, CTBS, ZNF431, FEZ2, PTPRC, ARL5B, CXorf38, TIFA, ZNF251, TOPBP1, GCFC2, SOCS4, TRMT13, GCSAM, TMEM44, TPP2, PDS5A, DIP2A, HPSE, ETFDH, SUCLG2, NSRP1,
LPCAT2, LRIF1, KRTAP1-3, RMI2, HLA-F, CSNK1A1L, ACTN1, TSPAN12, PGBD3, PRAC1, ERCC6, FMR1, LSM8, TMEM185B, HOXA3, ATP10D, SVOPL, KBTBD2, CHRNA5, EPGN, FBXO43, WDR5, F2RL1, HMGCS2, NRK,
GLOD4, DNA2, KLHL6, UTP3, BTN2A1, MYF5, EBF1, EDNRB, ZNG1F, ZNG1E, ZNG1C, ZNG1B, ZNG1A, HTR2B, PLA2G4A, JHY, FRS2, PDCD4, ARFGEF2, PRKG1, AK3, CGGBP1, TMX1, SLC28A1, GLMN,
GEMIN2, OPN1SW, DPH6, KLHL20, COPB1, ORMDL1, COMMD3-BMI1, MAGOHB, ST8SIA4, ANKRD44, SENP7, TDO2, MPP4, GRPEL1, BRF1, FST, SLC44A1, EPM2A, AOX1, TIMM9, TACC2, BIRC3, LINC02909, CTNNB1, CACNA1D,
TTN, TIRAP, GNL1, TNRC6C, NFE2L2, RBBP6, TMEM14A, NTRK2, KBTBD12, SPDYE5, SPDYE6, SPDYE1, ZDHHC15, MBD1, ERBIN, MAX, NPHP1, WASHC2C, WASHC2A, MTMR8, MORF4L1, BMI1, BBS10, SLC9A9, DERA,
CCDC126, CEP135, RBM4B, XKR6, RSU1, TMOD3, GSDMC, GOLGA8A, MAP10, ALG5, SLC66A3, MND1, GTF2H2, VSNL1, PDP1, SYNPO2, DMRT2, SMIM17, CAMSAP1, RBM27, SULT1E1, PLCL1, HERC2, TTC14, TTC19,
DENND1B, MAPK1IP1L, PRAG1, CCDC186, CXCR4, HDAC2, DNAH14, SMAD1, KIR2DS2, SRRM1, MORC1, KIR3DL2, MRPS25, CMTM6, DNAI4, C4orf51, PACRGL, LPAR3, PPFIBP1, CLCA1, KIR2DS4, CCL3L1, GTF2H2C, ALKAL1, ESF1,
LOC100505549, BRAP, SSPN, MDN1, PCBD2, ADAMTS14, METTL17, CCDC80, TENM2, ZNF268, ATP5MC3, HLA-DPA1, IL6R, S100A6, LRRIQ1, NUDCD2, DTNA, HMGN5, ASCC2, PCDH7, ATF2, UBE2W, ARSB, ZNF230, CC2D2A,
CCL3L3, ASPH, ZNF711, CCL3, TMF1, SLC25A40, NEBL, NIBAN1, TOMM20L, PNMA2, ZNF461, RFESD, RLIG1, OSBPL1A, NUSAP1, CISD2, GTF2H2C_2, TRIM61, PPP4C, FYN, LRIT2, HAPLN3, TMEM41B, MPPED2, LOC100507462,
ABCA8, PDC, OTUD4, NADK, ZNF721, SLC7A13, CRTAM, PDK2, SLC17A6, NKAIN3, NUP107, CLBA1, SPATA17, KRTAP3-3, SLC25A36, IGSF10, ANAPC7, PSMD12, CEP120, NID1, EMB, ARL13B, GADD45A, HK2, SAMD9,
AFG2A, SFRP2, PCDH15, CCDC181, RBMY1J, PRMT2, COMMD10, HKDC1, AGGF1, CALHM2, MCM8, KLHL1, STT3A, MYO3B, TM2D3, ARHGAP28, H3-3B, TFAP2B, MBOAT4, ZNF479, ZKSCAN7, DNAJC25, NOC2L, NOP58, PIN4,
NPAS2, UBD, GALNT13, PTBP3, PSMA8, NFXL1, UPF3A, SPIN4, GALNT3, KIF14, NLRP3, SGCZ, CENPU, FAM9B, GEN1, ABCA6, LDHC, MPL, PRKAA2, RBMY1F, ACTR2, HEPACAM2, SAXO6, WSB1, RPS6KA5,
CA13, OR12D3, ARHGAP11A, NEU1, MED10, RO60, PLCH2, CMYA5, PEX13, EDEM1, SPIDR, MCM9, TBX18, CNTNAP3B, DEGS1, PCDHB7, DACH2, MAGEA1, AKR1C4, AKR1C3, N4BP2, ADGRE5, ZNF14, PLEKHG7, CMKLR2,
MICAL3, TNFSF13B, ZNF280D, VIRMA, CLIP4, SP140, MEX3D, NHLRC2, IVNS1ABP, C1QTNF7, SOCS5, LAP3, IGF1R, PHTF2, MRPS30, RTL8B, TRIOBP, USP43, RPS3, ACSL6, NEDD4, DHFR, KIR2DL4, BNC2, LIN9,
SRBD1, GGA2, SYT4, ANKS1B, SP140L, SERPINB9, SLC35F2, ALG1, AZIN1, MAP1LC3B2, ANAPC4, CALR, SCD5, NUMBL, MAP7, PPHLN1, EIF1B, PDZRN4, HELZ, COMT, VWA8, PKIG, SNAPC1, RINT1, TLL2,
NAA20, CYSLTR2, QNG1, DNAI7, HEATR5B, PLAA, SULF2, TFAP2E, MIX23, NEK4, BLID, CPQ, ZMYND11, ZNF674, ECM2, TRPM1, MSL3, C4BPB, CLHC1, LANCL2, SGMS1, FAM81A, KRTAP4-4, UPP2, STEAP4,
ABCA1, HSPBAP1, ETV1, TCEAL1, CIART, GNRHR, LATS2, ZNF354C, WWTR1, CD69, ZSCAN25, ZNF518B, PLSCR4, CA9, VAMP3, CMBL, STAU1, DSG3, PDZD7, NF1, TRPC3, ASB16-AS1, SCG3, ZNF492, EIF2AK4,
FRMD3, SOX21, LRBA, BBS7, HMCN1, POLR2D, ZNF639, GSTCD, C1QTNF9, EGF, RBM44, BMPR2, MYC, ZNF267, ABCC12, KRABD5, KNOP1, PSMB2, FKBP1A, CLINT1, OR7A5, SLC35D4, RYK, NID2, FXR1,
TSLIG3A, ZC3H12A, ZC3H12C, FAHD1, FADD, BCO1, P2RY10, CNTLN, RAD51AP1, EPB41L4A, SELENOP, ZNF708, APC, SEH1L, GLYATL3, SPTBN1, TIGIT, NGF, KIR3DL1, NFS1, CBLIF, ARL14EP, PRR5L, SLC30A10, ZBTB1,
SMAGP, TMPRSS15, CD302, GABRG2, GREM2, CKAP2L, TMEM87B, MAP3K1, RBMY1A1, FBXL4, TXNDC16, EXOC1, EXOC5, DHX32, ZNF761, NDUFB5, FAM9C, RNF38, PALS1, DNAAF2, CYP27B1, B3GNT5, KRT77, PARD6G, RBMY1B,
RBMY1E, RBMY1D, RECQL, CDKN1B, LY75-CD302, ZGRF1, PARP11, RPS6KA6, CCT6A, SLC2A14, SLCO4C1, FAM221A, HAUS3, KIR2DL5A, HCRTR2, TNFSF11, LRCH1, ZNF75A, ZNF800, QRFPR, ZBTB40, CASP8, RUNDC3B, MZT1, RFK,
ZNF200, GLCCI1, FGF23, ZCCHC7, SLCO3A1, ME1, HHEX, SLFN12, PTPRJ, TFPI, ZBTB14, PRRG4, ZBTB10, NT5C3B, JAZF1, BCL10, PDE1A, EARS2, MYOC, MRPL35, IL1R1, OPN5, SAMD11, ARHGAP18, SLC35A3,
PRG4, AIMP1, CLEC6A, LSM12, LYPLAL1, SLC25A5, KIF5B, RPL22, ZNF227, COL24A1, GK5, ALPL, ZNF300, PPP3CA, SAMSN1, KCNA2, ELAPOR2, MOB4, DYNLT3, GFM2, SSB, KCNT2, ENTPD2, GON4L, HSPE1-MOB4,
TWNK, STK10, TMEM161B, CCDC152, VCF2, SUFU, PLEKHS1, MRTO4, TBC1D23, ETS2, TFAM, MRFAP1L1, CD84, UQCRB, AMDHD1, CSTF3, ZNF644, ZFC3H1, SELENOH, EMC1, ZNF764, CCDC71L, WHAMM, MLF1, PBX4,
CEP126, CNOT6L, UBE2B, LONRF1, PFDN4, TAF1D, ANKRD34C, RBM3, HBS1L, C1GALT1C1, SLC16A4, ZBTB41, CASP9, MITF, RAMAC, FOXA2, PCDHB2, PDIA4, MAGEA5P, THAP6, CD1A, LCLAT1, SLC60A2, PATZ1, YTHDC2,
STK17B, SYCP2, DNMT3B, TM6SF1, WDR33, BRD10, CDC37L1, C3orf80, NR1I2, EEF2K, FAM162A, ZNF25, LECT2, WDPCP, LOC100533997, HSDL2, ZNF680, OR2L13, OCLM, ACTL6A, GCG, SLC2A3, IQUB, ARHGEF35, PLEKHA8,
BCCIP, YPEL5, TGIF1, LOC400736, RSRC2, SPART, NAT2, SNRPD1, WDR17, RIMKLB, TRPT1, C16orf46, PROS1, CTXN3, MAML1, PLEKHF2, CHSY1, SHOC2, ATAD5, SLC6A15, HMGCS1, ITM2B, PRAMEF14, CERKL, TRAPPC13,
RGS13, RFX7, SECISBP2L, NIM1K, EFHC1, NMD3, APOF, CAV2, ONECUT1, LYSMD3, CANX, SLF1, AMER3, GALNT15, SYS1, SLC66A2, EIF3E, RAB28, ADAM28, CALD1, GK, TSHR, MS4A6A, STRN, ZNF765,
SLC10A7, SP2, PRAMEF1, DNAJA4, TAX1BP1, TRUB1, ADAT1, SEC24A, HYCC2, CACNB4, CRIM1, ARHGEF10L, KIR2DL5B, FBXO5, ZNF713, AFAP1, IQCJ, RWDD4, HORMAD2, CABP4, CD1C, SPOPL, CUTC, CLTRN, DEPDC1B,
ZBTB9, SEPTIN8, FGF20, SPOCK3, ZNF747, UPRT, SRSF7, ZRANB1, DDX46, CDX1, EIF4A2, IRF8, UGT2A3, IL17RB, RANBP1, TMEM38B, SEMA3C, NELFCD, XRN1, GOLPH3, PTN, VCPIP1, SYT15, METAP2, SRPK2,
MASP1, CWF19L2, OR51E2, C3AR1, CEP162, LNPEP, SYT1, G3BP1, NSD2, TRIM8, PAH, MRPS17, RFPL4B, HSD11B1, CBLL1, MTRNR2L4, MESD, CRHBP, CYP4X1, GRIA4, FGA, SPTY2D1, ANKMY2, MDGA2, PHF3,
PCDH10, PKIB, PROSER1, PAXBP1, TMEM67, UBE3D, GCOM1, EVA1A, ZNRF3, TIPRL, TCEA1, MR1, DAZ3, DAZ2, DAZ1, DAZ4, GNG4, HCAR3, HCAR2, KIAA1143, CARD8, ZNF217, TPK1, ACTB, MTRR,
PTPN2, SOX30, MYOZ2, SGIP1, ARL4D, ALDH1A1, SMCO3, IKZF4, DNAJA2, CMTR2, GPRIN3, TBC1D8B, TOR1B, IGF2BP3, TDRKH, MS4A15, WDR5B, NALCN, TRA2A, PDE3B, CA1, ZNF234, LRRC2, LBR, PNISR,
NOL9, RAP2C, ERMP1, MCM4, CD200R1L, SPAM1, IMPA1, NPM1, BNIP3, JAG1, RELL1, MLLT10, SOX1, LTBP4, LTBP1, MRPL1, POLR2M, ZNF770, TBX5, RASAL1, PIWIL1, IDE, CYB5B, GINS4, GPR83,
IQGAP2, PICALM, KL, TRIM37, CXCL10, DIP2C, OPRM1, MEGF11, OPA1, CHST7, UNC5D, ADAM10, SERPINB3, SERPINB4, PCID2, PABIR2, SKIL, PSG5, PSG2, SLC4A7, FBXO48, ATRNL1, MUC15, ENTPD5, ACADSB,
CREG2, CDH19, SCML2, UHRF1, KLHL2, SYNE2, THADA, PRKACB, PEG10, MRPL44, NEK2, CAV1, KCNC1, SNRPB2, CSAD, UFM1, GNPTAB, ATL1, SPTLC3, UBR1, LRIG3, GABRG1, ANGPTL3, LETM1, DCAF12,
SNX10, HACL1, FILIP1, MAP3K8, ARSK, IFT80, CDKN1C, SMC1B, TMEM70, LCOR, SLC9C1, TRAM1, SNX6, LRPPRC, NOL8, SLC16A7, APLF, CEP290, PCDHB6, RHOQ, SLC26A3, ZCCHC3, GCLM, MMS22L, FHIP2A,
CARS1, ELAVL4, REG3A, IL12RB2, IFT20, NDUFA10, TMEM236, CBFB, UIMC1, CLDN22, C2CD5, SAA2, RBM46, CP, HIVEP1, RNF180, CEP83, NUTF2, SKIC8, STX16, RIC1, PLEKHA2, ST6GALNAC1, BMPR1A, UBE2Q2,
ABCE1, GSDMA, TRAPPC6B, GOLGA8B, STS, MTARC2, ILF2, ELP4, USP9Y, DCN, HSD11B2, NSMCE3, USP10, DOCK7, ABCB5, EED, COL6A5, GPN3, VWA3A, TNFRSF21, CNOT4, HNRNPU, URI1, ZNF627, ZNF781,
MTHFD2, ACSF3, MCIDAS, FUS, RIOX2, DNAJC24, TMPO, LIMS1, ACKR3, KCNJ12, KCNJ16, LAMP3, TICAM2, SYTL2, ANXA4, KCTD1, TAF5L, HIGD1A, METTL15, FGF7, SPTSSB, CAND1, CHD1L, PTGS2, TTC3,
CDC73, MMP28, TCAIM, SPEN, GNAL, RNF2, NAPG, KLHL24, DBF4, FERMT1, PNRC2, BRMS1L, TGFB2, GPR22, CDC42, CD300LB, DCUN1D1, KATNAL2, ADTRP, SPESP1, CD160, MTBP, PCYOX1, TRIM35, MED21,
SARAF, ARV1, RAD23B, KHDRBS1, KHDRBS3, S100PBP, ZNF587, KLHL34, ZRANB3, NKX3-2, TENT2, VIP, NRF1, MSX2, CFAP77, PLEKHA5, CCR2, SERBP1, TLCD4, TMED7-TICAM2, PPP1CB, ANKRA2, LEKR1, SERAC1, HEY1,
SPCS3, ZC3HAV1, CC2D1B, STAT1, CPEB2, CIP2A, GCNT4, MPHOSPH9, ZNF417, MYLK4, CTSE, SNCAIP, FAM135A, ZNF334, CARHSP1, PRDM9, WDR4, KLHDC10, SCN11A, TMEM209, TMEM65, WDR41, TLL1, SDE2, AMIGO1,
OCRL, DAZL, GLYATL1, CCDC8, PCF11, RUFY3, ACSM3, ABHD5, PTGDR, MME, CMPK1, POTEC, HMGB2, WDR26, STAG1, XPOT, MED1, NR2F2, SET, ZNF569, SPAG1, IBTK, RETREG1, CEP57, ACTR3,
MON2, PLAG1, GPI, SAV1, C9orf72, ZNF184, SNAP25, SLC30A5, NUDT9, OSR2, TTC39C, GPR155, TMEM243, PCDHB4, ZNF667, BLOC1S4, MRPL45, ZBTB6, CUL4A, BTAF1, SRSF9, ZNF582, PIGM, CETN3, ZNF91,
TLR2, TATDN3, CACNG2, C7orf57, ASZ1, FH, TTR, PRELID3B, ZIC2, CLDN12, IFNA14, HPS3, ZNF117, CAMKK2, FHOD1, FUBP3, ENO4, ACSS3, ALG2, FSD1L, IFI30, SLC38A1, AFF4, MAOB, CXADR,
ZDHHC21, PRIM1, CDH10, DORIP1, TMEM207, ZNF626, C5orf24, SYF2, HSD17B11, CNPY1, KERA, GTF2F2, PITPNB, HTR2C, DTWD2, CPD, PLA2G4E, RASGEF1A, CHAC2, ZNF677, TRIM23, CDC50B, PIK3C2B, REEP3, BTF3,
CCNC, PPP1R3D, CDC14A, GET1, EPS15, SNX14, CENPN, MTHFD2L, LVRN, TSNAX, HLA-DRB5, STX7, G2E3, TLK1, PTGFR, FMN2, NXT2, HSPH1, FBXO4, NPY5R, MED13, ZNF716, OLIG2, FYRD1, ANKRD18A,
CRISP1, MCCC2, PKP2, PCDHB9, THAP2, CCRL2, CD209, SCN2A, NKAPL, PIGN, SLC22A15, CPED1, MIER1, GDA, WDR35, PCDHB13, PCDHB12, MBD5, TMPRSS11BNL, MRPL3, ZIC1, UBLCP1, BLTP1, GAREM1, RSRP1,
CREBRF, CSTF2T, NCAPD3, DTD1, KCND2, CYP39A1, SRGN, GRAMD4, DPY19L2, NOM1, NFIB

Set: hsa-miR-4282
Link: http://www.targetscan.org/cgi-bin/targetscan/vert_70/targetscan.cgi?mirg=hsa-miR-4282
